microRNA set: Arl8b
Species: Mus musculus
Database: miEAA, NPInter mature

microRNAs (4):
- mmu-miR-1907
- mmu-miR-186-3p
- mmu-miR-654-3p
- mmu-miR-703
